Compound: 1,10-phenanthroline
Species: Homo sapiens
Database: DSigDB
Evidence: PubChem bioassay activity

Targets (44):
- AHR (aryl hydrocarbon receptor): Potency 54.9817 uM
- AR (androgen receptor): Potency 0.4897 uM; Ratio Potency (uM) 0.646604 uM; Ratio Potency (uM) 0.718726 uM; Potency 0.7834 uM
- ARNT (aryl hydrocarbon receptor nuclear translocator)
- ATAD5 (ATPase family AAA domain containing 5): Potency 6.5104 uM
- ATXN2 (ataxin 2): Potency 3.5481 uM
- BAZ2B (bromodomain adjacent to zinc finger domain 2B): Potency 1.5849 uM
- CASP1 (caspase 1)
- CBFB (core-binding factor subunit beta): Potency 1.122 uM; Potency 8.9125 uM
- CYP19A1 (cytochrome P450 family 19 subfamily A member 1): Potency 6.169 uM; Potency 9.6885 uM
- CYP1A2 (cytochrome P450 family 1 subfamily A member 2)
- DRD3 (dopamine receptor D3)
- EHMT2 (euchromatic histone lysine methyltransferase 2): Potency 12.5893 uM
- ESR1 (estrogen receptor 1): Potency 4.9002 uM; Potency 5.4483 uM; ER Potency (uM) 6.16905 uM; Ratio Potency (uM) 7.76062 uM
- HSP90AA1 (heat shock protein 90 alpha family class A member 1): AC50_uM 7.106 uM
- HSPB1 (heat shock protein family B (small) member 1): Ratio Potency (uM) 1.0248 uM; Ratio Potency (uM) 1.73739 uM; Potency 2.1872 uM; Potency 2.4773 uM
- HTT (huntingtin): Potency 10.0 uM
- IDH1 (isocitrate dehydrogenase (NADP(+)) 1): Potency 7.3078 uM
- KCNH2 (potassium voltage-gated channel subfamily H member 2)
- MAPT (microtubule associated protein tau): Potency 28.1838 uM
- MDM2 (MDM2 proto-oncogene)
- MDM4 (MDM4 regulator of p53)
- MITF (melanocyte inducing transcription factor)
- MTOR (mechanistic target of rapamycin kinase): Potency 0.0465 uM; Potency 4.6451 uM
- NFE2L2 (NFE2 like bZIP transcription factor 2): Potency 5.8048 uM
- NLRP1 (NLR family pyrin domain containing 1)
- NR1H4 (nuclear receptor subfamily 1 group H member 4): Potency 10.9622 uM; Ratio Potency (uM) 13.8006 uM
- NR3C1 (nuclear receptor subfamily 3 group C member 1)
- NR5A1 (nuclear receptor subfamily 5 group A member 1)
- NR5A2 (nuclear receptor subfamily 5 group A member 2)
- PAX8 (paired box 8)
- PPARD (peroxisome proliferator activated receptor delta): Potency 17.7828 uM
- PPARG (peroxisome proliferator activated receptor gamma): Potency 1.563 uM
- PRNP (prion protein (Kanno blood group))
- RBBP8 (RB binding protein 8, endonuclease)
- RUNX1 (RUNX family transcription factor 1): Potency 1.122 uM; Potency 8.9125 uM
- SIX1 (SIX homeobox 1)
- SLC5A7 (solute carrier family 5 member 7)
- TACC3 (transforming acidic coiled-coil containing protein 3)
- TDP1 (tyrosyl-DNA phosphodiesterase 1): Potency 3.6626 uM; Potency 4.1095 uM; Potency 5.0119 uM
- TNNC1 (troponin C1, slow skeletal and cardiac type)
- TNNI3 (troponin I3, cardiac type)
- TNNT2 (troponin T2, cardiac type)
- TP53 (tumor protein p53): Potency 3.1623 uM
- VDR (vitamin D receptor): Potency 3.8895 uM
